Organism: Caenorhabditis elegans
Source: Alliance of Genome Resources disease annotations
Evidence codes: IEA electronic annotation

Associated genes (43):
- clp-1 (Calpain clp-1): marker via orthology, IEA based on CAPN14 (Hsa)
- clp-3 (Calpain catalytic domain-containing protein): marker via orthology, IEA based on CAPN14 (Hsa)
- clp-4 (Calpain clp-4): marker via orthology, IEA based on CAPN14 (Hsa)
- clp-6 (Calpain catalytic domain-containing protein): marker via orthology, IEA based on CAPN14 (Hsa)
- clp-7 (Calpain catalytic domain-containing protein): marker via orthology, IEA based on CAPN14 (Hsa)
- cyp-23A1 (CYtochrome P450 family): implicated via orthology, IEA based on CYP2C19 (Hsa)
- cyp-33A1 (CYtochrome P450 family): implicated via orthology, IEA based on CYP2C19 (Hsa)
- cyp-33B1 (CYtochrome P450 family): implicated via orthology, IEA based on CYP2C19 (Hsa)
- cyp-33C1 (CYtochrome P450 family): implicated via orthology, IEA based on CYP2C19 (Hsa)
- cyp-33C11 (CYtochrome P450 family): implicated via orthology, IEA based on CYP2C19 (Hsa)
- cyp-33C12 (CYtochrome P450 family): implicated via orthology, IEA based on CYP2C19 (Hsa)
- cyp-33C2 (CYtochrome P450 family): implicated via orthology, IEA based on CYP2C19 (Hsa)
- cyp-33C3 (CYtochrome P450 family): implicated via orthology, IEA based on CYP2C19 (Hsa)
- cyp-33C4 (CYtochrome P450 family): implicated via orthology, IEA based on CYP2C19 (Hsa)
- cyp-33C5 (CYtochrome P450 family): implicated via orthology, IEA based on CYP2C19 (Hsa)
- cyp-33C6 (CYtochrome P450 family): implicated via orthology, IEA based on CYP2C19 (Hsa)
- cyp-33C7 (CYtochrome P450 family): implicated via orthology, IEA based on CYP2C19 (Hsa)
- cyp-33C8 (CYtochrome P450 family): implicated via orthology, IEA based on CYP2C19 (Hsa)
- cyp-33C9 (CYtochrome P450 family): implicated via orthology, IEA based on CYP2C19 (Hsa)
- cyp-33D1 (CYtochrome P450 family): implicated via orthology, IEA based on CYP2C19 (Hsa)
- cyp-33D3 (CYtochrome P450 family): implicated via orthology, IEA based on CYP2C19 (Hsa)
- cyp-33E1 (CYtochrome P450 family): implicated via orthology, IEA based on CYP2C19 (Hsa)
- cyp-33E2 (CYtochrome P450 family): implicated via orthology, IEA based on CYP2C19 (Hsa)
- cyp-34A1 (CYtochrome P450 family): implicated via orthology, IEA based on CYP2C19 (Hsa)
- cyp-34A10 (CYtochrome P450 family): implicated via orthology, IEA based on CYP2C19 (Hsa)
- cyp-34A2 (CYtochrome P450 family): implicated via orthology, IEA based on CYP2C19 (Hsa)
- cyp-34A5 (CYtochrome P450 family): implicated via orthology, IEA based on CYP2C19 (Hsa)
- cyp-34A6 (CYtochrome P450 family): implicated via orthology, IEA based on CYP2C19 (Hsa)
- cyp-34A7 (CYtochrome P450 family): implicated via orthology, IEA based on CYP2C19 (Hsa)
- cyp-34A8 (CYtochrome P450 family): implicated via orthology, IEA based on CYP2C19 (Hsa)
- cyp-34A9 (CYtochrome P450 family): implicated via orthology, IEA based on CYP2C19 (Hsa)
- cyp-35A1 (CYtochrome P450 family): implicated via orthology, IEA based on CYP2C19 (Hsa)
- cyp-35A2 (CYtochrome P450 family): implicated via orthology, IEA based on CYP2C19 (Hsa)
- cyp-35A3 (CYtochrome P450 family): implicated via orthology, IEA based on CYP2C19 (Hsa)
- cyp-35A4 (CYtochrome P450 family): implicated via orthology, IEA based on CYP2C19 (Hsa)
- cyp-35A5 (CYtochrome P450 family): implicated via orthology, IEA based on CYP2C19 (Hsa)
- cyp-35B1 (CYtochrome P450 family): implicated via orthology, IEA based on CYP2C19 (Hsa)
- cyp-35B2 (CYtochrome P450 family): implicated via orthology, IEA based on CYP2C19 (Hsa)
- cyp-35B3 (CYtochrome P450 family): implicated via orthology, IEA based on CYP2C19 (Hsa)
- cyp-35C1 (CYtochrome P450 family): implicated via orthology, IEA based on CYP2C19 (Hsa)
- cyp-35D1 (putative cytochrome P450 cyp-35D1): implicated via orthology, IEA based on CYP2C19 (Hsa)
- cyp-36A1 (putative cytochrome P450 CYP36A1): implicated via orthology, IEA based on CYP2C19 (Hsa)
- dach-1 (CYtochrome P450 family): implicated via orthology, IEA based on CYP2C19 (Hsa)

Disease: eosinophilic esophagitis
An esophagitis characterized by inflammation involving eosinophils located in esophagus.
Identifier: DOID:13922
Synonyms: EE; EOE1; EOE2; Eosinophilic Chronic Esophagitides; Eosinophilic Chronic Esophagitis; Eosinophilic Esophagitides
Parent terms: is a esophagitis; is a Eosinophilia; is a Immediate Hypersensitivity
